GARP complex
Arabidopsis thaliana, Gene Ontology annotations

A quatrefoil tethering complex required for retrograde traffic from the early endosome back to the late Golgi and biogenesis of cytoplasmic vesicles.

Identifier: GO:0000938
Synonyms: Golgi associated retrograde protein complex; VFT tethering complex; Vps fifty three tethering complex
Parent terms: is a vesicle tethering complex; part of Golgi apparatus; part of cytoplasmic vesicle
Aspect: cellular component
Evidence codes: IBA biological aspect of ancestor; IDA direct assay; IEA electronic annotation

Genes annotated directly (6):
- POK (Vps52 / Sac2 family): part of, IDA PMID:21398432; IBA
- AT4G02030 (Vps51/Vps67 family (components of vesicular transport) protein): part of, IDA PMID:24757006; IBA
- AT1G71300 (Vps52 / Sac2 family): part of, IBA
- VPS54 (VPS54): part of, IDA PMID:21398432; IEA; IBA
- AT1G50970 (Membrane trafficking VPS53 family protein): part of, IEA; IBA
- HIT1 (Membrane trafficking VPS53 family protein): part of, IDA PMID:21398432; IEA; IBA
